# cytoplasmic microtubule organization

Organism: Candida parapsilosis CDC317
Source: Gene Ontology annotations
Aspect: biological process
Evidence codes: IEA electronic annotation

A process that is carried out at the cellular level which results in the assembly, arrangement of constituent parts, or disassembly of structures formed of microtubules and associated proteins in the cytoplasm of a cell.

Genes annotated directly (3):
- CPAR2_801160 (uncharacterized protein): acts upstream of or within, IEA
- TUB1 (alpha-tubulin): acts upstream of or within, IEA
- TUB4 (gamma-tubulin): acts upstream of or within, IEA

Identifier: GO:0031122
Synonyms: cytoplasmic microtubule organisation
Parent terms: is a microtubule cytoskeleton organization; is a supramolecular fiber organization
